AKAP8L (A-kinase anchoring protein 8 like)
Homo sapiens, ChEA3 tissue library, lung

Content: genes co-expressed with the factor in samples of this tissue

Co-expressed genes (300):
ZBTB17 AKAP17A ZBTB48 ZNF335 MIB2 CSNK1G2 CNNM3 PHF1 ZNF692 PTOV1 ABHD17A SELENOO RALGDS GRK2 CHKB YJU2B ZNF513 STK11 CCDC9 ACADVL XAB2 FBXL14 UCKL1 SMAP2 MAP3K3
PIM3 AKT1 SCAP MAPK8IP3 CXXC1 OGFR FZR1 ELL PPP6R2 TYK2 PDXP HDAC10 ATG4D SAFB PLEKHM2 DVL3 ZXDC E4F1 ANKZF1 TBC1D10A RNF10 FAM193B LEMD2 CFAP410 TRABD
SGSM2 ADCK2 TNIP2 NFKB1 SIK3 KLHL21 TRIP10 ARRDC2 LDB1 AKAP8 ULK3 SIPA1 FRAT2 ALKBH5 CLASRP CHST7 DUSP8 TP53I13 BRD1 IP6K1 AGAP3 RELB TJAP1 IDUA AC093838.4
HDAC5 MOGS TESK1 DNM2 YY1AP1 SAFB2 ZNF653 CYTH1 USP19 DUSP10 RHOT2 SBF1 CDC34 DDX24 ARVCF TSPYL2 SGSM3 TMEM259 MNMIP1 B4GALT3 TCIRG1 PUM1 NPEPL1 UBC CDK9
DGKQ ZNF263 POLG PRR14 FHIP1B GMEB2 KDM4B ARRDC1 MED15 PLCG1 DDIT4 ARHGEF1 GTPBP1 SPSB3 ATP13A1 ZFYVE27 YPEL3 GNL1 PDE4A UPF1 MBD1 TLE5 STAT5A BCL3 COL9A2
TUT1 PHRF1 SNRNP70 CERK HEXD EGLN2 ZNF296 EIF2B5 PNRC1 TNK2 SH3GLB2 CMTR1 ITPKB CDAN1 FKBP8 LRCH4 PI4KA MTMR3 RAF1 SLC25A29 TBKBP1 BTN2A1 SIAH2 STK25 P4HTM
NECAB3 CSRNP2 SLC25A42 TRMT2A JUND TOM1 ZNF316 SYTL3 SNTA1 FBXO42 FAM53B SCNN1D MICAL1 TAFAZZIN BRPF1 FAM193A IRF3 WASH3P RBM33 ZNF444 LMNTD2 MROH1 TUBGCP6 FBXL15 PFKL
NCAPH2 PER1 SRSF4 KIFC2 TOP3B AC125232.1 CTDP1 BRD2 RBM14 RP11-61L23.2 KLHDC3 TBC1D22B STAT5B SSBP4 DEDD2 ABCF3 PRR7 SMPD2 NOP53 RASSF7 CRTC2 PRKD2 PLCD1 LMF2 CORO7
AMBRA1 CUL9 ANO9 ASXL1 SLC75A1 TFEB ZDHHC1 WASH7P GAK N4BP3 BEND5 BTG1 RNF31 RGL3 POLRMT DCAF5 CNTROB H1-10 IRF7 KLHL17 ACAP3 CLK3 DUSP8P5 PPP2R5B MARK2
CCDC93 KAT5 GADD45G TRIM26 GPAT4 RNF166 WDR6 PRKRIP1 RNF126 MAPRE3 NXF1 LZTR1 TP53BP2 SRRT FYN ZGPAT BAG3 MTCH1 ELMO2 RETREG3 BMAL1 ZBTB16 ANAPC2 SLC66A2 NRBP2
HMCES PLA2G4B GUK1 CLK2 ZFTRAF1 SMARCD2 THAP4 SGSH RANBP10 SDF4 ENKD1 TBC1D3L YARS1 CCHCR1 ZC3H12A ATG4B DHX16 MMS19 RBM38 INTS11 ACADS DEXI PITPNC1 SESN1 LRRC75B
SLC25A28 D2HGDH H2AC25 ZHX2 GBA2 PPP1R12C INPP5E NFKBIA ATP13A2 MIIP FBXO31 NOXA1 INTS15 SRRM2 HIP1R TGFB1 ZNF821 DDAH2 CCDC117 ZNF672 PJA1 SFSWAP ZNF410 MAP3K6 RAB11FIP3
